# MP:0002818 abnormal dentin morphology

Organism: Mus musculus
Source: Enrichr library MGI Mammalian Phenotype 2017
Set type: genes associated with a phenotype

Genes (18):
Pax9 Grem2 Runx2 Col1a1 Smpd3 Itga11 Wnt10a Ostm1 Postn Fam20c Dmp1 Dspp Csf1 Alpl Sp6 Agpat2 Nfic Sp3
